Runella zeae DSM 19591: curated Gene Ontology annotations
Source: UniProt-GOA
Evidence codes: EXP inferred from experiment

cytoplasm (cellular component, GO:0005737)
- G563DRAFT_02010 (Gasdermin bGSDM): located in, EXP PMID:35025633

plasma membrane (cellular component, GO:0005886)
- G563DRAFT_02010: located in, EXP PMID:35025633
